# establishment or maintenance of actin cytoskeleton polarity

Organism: Caenorhabditis elegans
Source: Gene Ontology annotations
Aspect: biological process
Evidence codes: IMP mutant phenotype

Any cellular process that results in the specification, formation or maintenance of polarized actin-based cytoskeletal structures.

Genes annotated directly (6):
- ced-10 (Ras-related protein ced-10): involved in, IMP (happens during regulation of dorsal/ventral axon guidance) PMID:30045855
- mig-2 (Ras-related C3 botulinum toxin substrate 1;Signal recognition particle protein): involved in, IMP (happens during regulation of dorsal/ventral axon guidance) PMID:30045855
- unc-33 (Amidohydrolase-related domain-containing protein;Protein unc-33): involved in, IMP (happens during regulation of dorsal/ventral axon guidance) PMID:30045855
- unc-44 (AO66 ankyrin;Ankyrin-2;Trans-sialidase;UNC-44;ZU5 domain-containing protein): involved in, IMP (happens during axonogenesis) PMID:30045855
- unc-5 (Netrin receptor unc-5): involved in, IMP (happens during regulation of dorsal/ventral axon guidance) PMID:30045855
- unc-6 (Netrin unc-6): involved in, IMP (happens during regulation of dorsal/ventral axon guidance) PMID:30045855

Identifier: GO:0030950
Parent terms: is a actin cytoskeleton organization; is a establishment or maintenance of cytoskeleton polarity
